Organism: Homo sapiens
Source: Harmonizome dataset GO Cellular Component Annotations 2015
Set type: cellular component

Genes (7):
- BCS1L (BCS1 ubiquinol-cytochrome c reductase complex chaperone)
- MT-CYB (mitochondrially encoded cytochrome b)
- UQCR10 (ubiquinol-cytochrome c reductase, complex III subunit X)
- UQCRB (ubiquinol-cytochrome c reductase binding protein)
- UQCRC1 (ubiquinol-cytochrome c reductase core protein 1)
- UQCRC2 (ubiquinol-cytochrome c reductase core protein 2)
- UQCRFS1 (ubiquinol-cytochrome c reductase, Rieske iron-sulfur polypeptide 1)

Set: respiratory chain complex iii
A protein complex that transfers electrons from ubiquinol to cytochrome c and translocates two protons across a membrane. The complex contains a core structure of three catalytic subunits: cytochrome b, the Rieske iron sulfur protein (ISP), and cytochrome c1, which are arranged in an integral membrane-bound dimeric complex; additional subunits are present, and vary among different species. (Gene Ontology, GO_0045275)
Link: http://amigo.geneontology.org/amigo/term/GO:0045275
